negative regulation of gluconeogenesis
Aspergillus nidulans FGSC A4, Gene Ontology annotations

Any process that stops, prevents, or reduces the frequency, rate or extent of gluconeogenesis.

Identifier: GO:0045721
Synonyms: down regulation of gluconeogenesis; down-regulation of gluconeogenesis; downregulation of gluconeogenesis
Parent terms: is a regulation of gluconeogenesis; is a negative regulation of biosynthetic process; is a negative regulation of carbohydrate metabolic process; is a negative regulation of small molecule metabolic process
Regulates: negatively regulates gluconeogenesis
Aspect: biological process
Evidence codes: IEA electronic annotation

Genes annotated directly: involved in, IEA (4):
ANIA_07501, ANIA_11164, fyv10, pkaA
